microRNA: gga-miR-12255-3p
Species: Gallus gallus
Database: miRDB v6.0
Method: targets predicted by MirTarget, scored from 50 to 100; a score above 80 is most likely real

Predicted targets, score 80 to 90 (48):
- ABHD12 (abhydrolase domain containing 12)
- AFF3 (AF4/FMR2 family member 3)
- ALDH5A1 (aldehyde dehydrogenase 5 family member A1)
- ANXA6 (annexin A6)
- BMPR1A (bone morphogenetic protein receptor type 1A)
- CALN1 (calneuron 1)
- CAPN5 (calpain 5)
- CENPI (centromere protein I)
- CHST15 (carbohydrate sulfotransferase 15)
- CLCN1 (chloride voltage-gated channel 1)
- COA5 (cytochrome c oxidase assembly factor 5)
- COBL (cordon-bleu WH2 repeat protein)
- CREBRF (CREB3 regulatory factor)
- DSTN (destrin, actin depolymerizing factor)
- EBF3 (EBF transcription factor 3)
- EEA1 (early endosome antigen 1)
- ESR1 (estrogen receptor 1)
- FABP5 (fatty acid binding protein 5)
- GOSR2 (golgi SNAP receptor complex member 2)
- KAT7 (lysine acetyltransferase 7)
- KCND3 (potassium voltage-gated channel subfamily D member 3)
- KCTD7 (potassium channel tetramerization domain containing 7)
- KPNA3 (karyopherin subunit alpha 3)
- MARCHF4 (membrane associated ring-CH-type finger 4)
- MMADHC (methylmalonic aciduria and homocystinuria, cblD type)
- NT5M (5',3'-nucleotidase, mitochondrial)
- NTL (neurotrypsin-like)
- OR52B2 (olfactory receptor family 52 subfamily B member 2)
- PDXDC1 (pyridoxal dependent decarboxylase domain containing 1)
- PRMT3 (protein arginine methyltransferase 3)
- PTDSS1 (phosphatidylserine synthase 1)
- PTPRK (protein tyrosine phosphatase, receptor type K)
- RASA1 (RAS p21 protein activator 1)
- RRAGC (Ras related GTP binding C)
- SCN1A (sodium voltage-gated channel alpha subunit 1)
- SERPINE2 (serpin family E member 2)
- SORL1 (sortilin related receptor 1)
- SRPK2 (SRSF protein kinase 2)
- ST6GAL2 (ST6 beta-galactoside alpha-2,6-sialyltransferase 2)
- STS (steroid sulfatase)
- STX1A (syntaxin 1A)
- TCF7L2 (transcription factor 7-like 2 (T-cell specific, HMG-box))
- TMPRSS2 (transmembrane serine protease 2)
- TSC22D2 (TSC22 domain family member 2)
- UBE2B (ubiquitin conjugating enzyme E2 B)
- UBXN10 (UBX domain protein 10)
- VASH1 (vasohibin 1)
- WASF3 (WASP family member 3)

Predicted targets, score 90 to 100 (23):
KDM7A, INPP1, PPP3CA, MARCHF6, RBMS1, ZNF185, ABL1, IRX2, PPP1R12A, SSFA2, VDAC3, DFNB59, PDE7A, UBE2J2, PLEKHH1, GARRE1, NRBF2, PTPN12, IMPDH2, AKAP1, SMURF1, DARS, TMEM98

Transcript models since retired from RefSeq, score 80 or more (47):
XM_004938345, XM_004938428, XM_015272640, XM_015272641, XM_015274066, XM_015274067, XM_015274086, XM_015275131, XM_015275682, XM_015275967, XM_015276895, XM_015280248, XM_015282315, XM_015282317, XM_015282318, XM_015282319, XM_015284453, XM_015284454, XM_015284456, XM_015284946, XM_015286157, XM_015286180, XM_015287357, XM_015287366, XM_015288201,
XM_015288202, XM_015288332, XM_015288399, XM_015289023, XM_015289027, XM_015289359, XM_015289626, XM_015289737, XM_015294037, XM_015296276, XM_015296946, XM_015297586, XM_015298004, XM_015298875, XM_015298876, XM_015298877, XM_015298878, XM_015302414, XM_015302418, XM_015302422, XM_015302424, XM_419232
